# growth hormone insensitivity syndrome with immune dysregulation 2

Organism: Danio rerio
Source: Alliance of Genome Resources disease annotations
Evidence codes: IEA electronic annotation

A syndrome that is characterized by short stature due to insensitivity to growth hormone and that has material basis in heterozygous mutation in the STAT5B gene on chromosome 17q21.

Associated genes (2):
- stat5a (signal transducer and activator of transcription 5a): implicated via orthology, IEA based on STAT5B (Hsa)
- stat5b (signal transducer and activator of transcription 5b): implicated via orthology, IEA based on STAT5B (Hsa)

Identifier: DOID:0080837
Synonyms: GHISID2; growth hormone insensitivity syndrome with immune dysregulation 2, autosomal dominant; growth hormone insensitivity with immune dysregulation 2; growth hormone insensitivity with immune dysregulation 2, autosomal dominant
Parent terms: is a autosomal dominant disease; is a Growth Hormone Insensitivity with Immune Dysregulation
